SCF-beta-TrCP Mediated Degradation Of Emi1
Homo sapiens, Enrichr library Reactome Pathways 2024

Set type: genes taking part in a curated pathway
Resource: https://reactome.org/download-data

Genes (42):
ADRM1, BTRC, CDC20, CUL1, FBXO5, FZR1, PSMA1, PSMA2, PSMA3, PSMA4, PSMA5, PSMA6, PSMA7, PSMB1, PSMB2, PSMB3, PSMB4, PSMB5, PSMB6, PSMB7, PSMC1, PSMC2, PSMC3, PSMC4, PSMC5,
PSMC6, PSMD1, PSMD11, PSMD12, PSMD13, PSMD14, PSMD2, PSMD3, PSMD6, PSMD7, PSMD8, RPS27A, SEM1, SKP1, UBA52, UBB, UBC
